# PMC8069026 F1

Organism: Homo sapiens
Source: Enrichr library PFOCR Pathways 2023
Set type: genes read from a pathway figure of a published paper
Resource: https://pfocr.wikipathways.org/

Genes (9):
UGP2, GALE, GALK1, PGM2, GALM, GALT, PGM1, GAL, PGM2L1

Study: PMC8069026
